adult central brain astrocyte-like glial cell
Drosophila melanogaster, Alliance of Genome Resources curated wild-type expression

Astrocyte-like glial cell of the adult central brain. These cells have their nuclei at synaptic neuropil surfaces throughout the central brain (not just adjacent to the cell body rind) and they extend processes into the synaptic and/or tract neuropil (Kremer et al., 2017). They have variable size and morphology and one cell may project into more than one neuropil region, but cells tend to cover non-overlapping areas (Kremer et al., 2017). Reticular glial cell processes in the synaptic neuropil of the central brain tend to be more dense in neuropil regions where synaptic terminals of neurons are less dense (Kremer et al., 2017).

Identifier: FBbt:00047885
Synonyms: adult central brain astrocyte; adult central brain reticular glial cell
Parent terms: is a anterior ectoderm derivative; is a adult astrocyte-like glial cell; is a adult brain neuropil glial cell; part of adult central brain
Child terms with annotated genes: adult antennal lobe astrocyte-like glial cell (1)

Genes expressed here (1):
- speck (speck): (adult stage, immunohistochemistry) PMID:32955431
